Gene set: mmu-miR-719
Species: Mus musculus
Database: Enrichr library TargetScan microRNA 2017
Set type: predicted targets of a microRNA
Resource: http://www.targetscan.org/

Genes (562):
Adarb1, Sec14l5, Rreb1, Opa3, C22ORF39, KIAA1211L, Rasgrf1, Wdr91, Brpf3, Deup1, Rab11fip2, Brd3, Marchf3, Zc2hc1a, Ssx2ip, Prpf4, C11ORF87, Ebf3, Mapre3, Gpr107, Srp9, Tlx3, Mmp24, Tnks, Kl, Srp68,
Itpkb, Parp16, Hs2st1, Nccrp1, Stk26, Trim62, Gch1, Gan, Slc35c1, Adcy6, Lif, Bccip, Siglec1, Apbb2, Tceal5, Pde8b, Cabp1, Snx30, Sec23ip, Adss1, Tafa4, C7ORF49, Tpm1, Slc44a5, Zmat3,
Klk15, Lrrk2, Dctn5, Trps1, Pde11a, Cldn2, Ralgps2, Sdk2, Mob1b, St6galnac5, Blcap, Sox2, Rab3d, KLLN, Aebp2, Frmd4b, Prcd, Lmo3, Zdhhc8, Fign, Gpam, Inhbe, Rnf141, Vapb, Polr2h,
Phka1, Zbtb34, Tmem26, Rbm38, Dbnl, Atp8a1, Sorl1, Auts2, Cmip, Bcl2l2, Tbc1d22b, Tet3, Adamts17, Klhl29, Cited4, Myo5b, Dcun1d5, Treml4, Kbtbd11, Ankrd17, Agfg1, Met, Jakmip1, C16ORF58, Msrb1,
Septin3, Syt4, B3gnt7, Sh3bp5, Neo1, Cep350, Mgme1, Sgpp1, Rtl8b, Matn1, Dtnb, Ide, Sall2, Rhbdl3, Fhip2a, C10ORF99, Nptxr, Rnd3, Rabl2, Cdh23, Rapgef1, Rigi, Lmx1b, F5, Fem1c,
Utrn, Phf21a, Bdkrb2, Ank, Fyttd1, Mctp2, Hpse, Rgs5, Il10ra, Cmya5, Loxl4, Foxn3, Timp3, Srgap1, Naa40, Akap7, Col8a2, Pgpep1, Tdrkh, Hoxc13, Rims2, Sash1, Dnal1, Myocd, Rimkla,
Xylt1, Mfap1a, Pou3f1, Pbx1, Timm10b, Kcna1, Fto, Zfp526, Sars1, Cnnm4, C1ORF226, Pwwp2b, Pgr, Gpc6, Meltf, Slc13a4, Prima1, Nat9, Ints6, Ttc7, Lrrc57, Hsfy2, TRL-AAG2-3, Arhgef3, Cap2,
Tmem135, Ttc28, Tob2, Srsf4, Itga2, Cnst, Rassf8, Itih4, Insyn2b, Ipo9, Grpr, Tnrc6b, Ildr2, Trp53i13, Id3, Otud3, Prph2, Itgb3, Atg2a, Dusp23, Rab11fip5, ZNF275, B4galt1, Taf8, Rxra,
Tiam2, Tcf7, Clic4, Lpcat3, Caln1, Kcnmb4, Rbm33, Eftud2, Ablim2, Arid1a, Vps45, Ints11, Sox11, Agmat, Kif21b, Paqr8, Pip4p1, ZNF544, Sec24a, Bcl2, Lclat1, Tlk1, Tfb2m, Cfl2, Zfp629,
Mpz, Kctd21, Nipal3, Eda, Flvcr2, Slc10a7, Exosc2, Ldah, Tmem17, Cramp1, Masp1, Endod1, Slc23a1, Zfp609, Ss18, B4galnt1, Sil1, Rasd2, Bcl11b, Litaf, Olr1, Dip2b, Cnp, Notch4, Wdfy2,
Mpc1, S1pr2, Tmem59l, Mrpl48, Agtr2, Xirp1, Wasf2, Lypd1, Lrrc8c, Tgfb3, Cabp7, HSFY1, Clspn, Rcbtb1, Fam193a, Dkk3, Coxfa4, Nlk, Abitram, Ier2, Reep3, Ier5, Coch, Fut8, Zzz3,
ZNF3, Pecam1, Tmem108, Mobp, Rtl8a, ZNF444, Tnrc6a, Rnase11, Senp1, Pex5l, Spock1, Plekhm1, Fxr1, Il16, Lrp1b, Kif1b, Agt, Hrk, Vbp1, Ube2d1, Rspo1, Ust, Rabif, Atpaf1, Cd93,
Nr3c1, U2surp, C10ORF107, Ppie, Cers6, Ppp1r3f, FOXD4L4, Setd7, Dlgap4, Csnk1d, Slc26a10, RPS10-NUDT3, Prkacb, Fhip2b, 6430548M08Rik, Gpm6b, Emx2, Pald1, Chrna7, Adgrf5, Nanos1, C10ORF82, Ttc9, Jcad, Mrps6,
Nr5a1, Fgd6, Frmd5, Them6, Eps8, Mcemp1, Ear3, Wnt2, Vwa1, Stmn1, Ccm2l, Rps6ka1, SMIM21, Slc38a2, Steap4, Gnb1l, Lrrtm3, Padi1, Ppp1r9b, Chga, Napb, Pogk, Pkhd1, Tacc2, Fam120aos,
Enpp4, Apln, Arfgef2, Nudt3, Mon2, Gja5, Kctd12, Skp1, Arhgef37, Glp1r, C21ORF91, Klhl5, Sprr1b, Ptpn3, Vat1l, Msx2, Prmt6, Fxyd3, Kpna4, Il21, Iqgap1, Gdap2, Cdip1, Tiam1, Ift172,
Dzip1, Atg13, Usp25, Sumf1, Atxn7l3b, Fshb, Snrk, Ankrd52, Agpat3, Hoxd9, Map2k7, Kctd2, Spry1, C6ORF106, C5ORF15, Pla2g12b, Lrrc10, Mid1ip1, Nek2, Arhgap15, RABL2B, Pdcd6ip, Gdf6, Sh3kbp1, Aak1,
Fam171a1, Zfand3, Slc5a5, CXORF36, Efhd2, Pi4k2a, Tent4a, Kcnk3, Sgcd, Vangl1, Arid5b, Krt27, Creb1, Atp2b3, Mrpl35, Mchr1, C8ORF82, Dcaf5, Elfn1, Pmaip1, Gabrg2, C18ORF32, Klhl3, Ache, Srebf2,
Adamts2, Nfatc2, Sik2, Rhof, ZNF25, Gatad2b, Fam20b, Nrl, Dclk1, Gpr3, Sema4b, Lamtor3, Dab2ip, Irs1, Klf12, Dhh, Def6, Zbtb1, Cyth1, Mapkap1, Agap2, Katnal2, Abcb8, Cic, Myadml2,
Ltbp1, Gk5, Dcp1a, Jdp2, Ppcdc, Hipk2, Caskin2, Elfn2, Tmem220, Atxn7, Plxna1, FOXD4L3, Usp37, Sar1a, Ncbp3, Iqck, FOXD4L6, Rabl6, Eef2k, Nup98, Ptar1, Arhgap39, Fbxo25, Ccdc117, Aldh4a1,
C17ORF80, Tmem98, Scn3b, Lrrc15, Lonrf1, Fcrl1, Sh3pxd2a, C3ORF70, Sult4a1, H6pd, C18ORF54, Cyrib, ZNF571, Fam149b, Arpc5, Pappa, Pag1, Phf24, Epn2, Nrxn1, Mib1, Olfm1, Ube2j1, Rassf6, Ahctf1, Sh3tc2,
Fryl, Sema6a, Bsdc1, Fbxo21, Taok3, Gabra1, Slc20a1, Pop7, Plpp3, Crtc3, Rp9, Frmpd4, Slc25a5, Inf2, Hsp90aa1, Fam234b, Sdr42e1, Plg, Bend3, Tgfa, Ndst1, Rad23a, Gas7, Eif4e3, Ldb2,
Glrx, Prkca, Hs6st1, Cipc, Grm4, Tedc2, Clasp2, FOXD4L1, Rhou, Recql5, Slc41a2, C15ORF52, Dmac1, POLR2J3, Kif2a, Washc4, Ndrg3, Cyb5r3, Lars1, C6ORF62, Myorg, Fga, Adora1, Rgs21, Pik3r2,
Cyp2u1, Rassf2, Plcl2, Ntm, Adcy9, Homer1, Ormdl3, Spry4, Mafb, Nbr1
